Measles virus strain Moraten: curated Gene Ontology annotations
Source: UniProt-GOA
Evidence codes: EXP inferred from experiment; IPI physical interaction; ISS sequence or structural similarity

host cell cytoplasm (cellular component, GO:0030430)
- N (Nucleoprotein): located in, ISS

host cell nucleus (cellular component, GO:0042025)
- N: located in, ISS

molecular adaptor activity (molecular function, GO:0060090)
- N: enables, EXP PMID:15159535

protein binding (molecular function, GO:0005515)
- N: enables, IPI with UniProtKB:Q77M42 PMID:15159535; enables, IPI with UniProtKB:Q77M42 PMID:15280472
- P (Phosphoprotein): enables, IPI with UniProtKB:Q77M43 PMID:15159535
